HSF2
Homo sapiens, miEAA, TransmiR Transcription factors precursor

microRNAs (5):
hsa-mir-182, hsa-mir-183, hsa-mir-4485, hsa-mir-663a, hsa-mir-96
